Organism: Homo sapiens
Source: miEAA, miRWalk GO mature

microRNAs (9):
hsa-miR-375-3p hsa-miR-335-5p hsa-miR-1-3p hsa-miR-331-3p hsa-miR-24-3p hsa-miR-193b-3p hsa-miR-93-5p hsa-miR-34a-5p hsa-miR-26b-5p

microRNA set: GO0006559 l phenylalanine catabolic process
